GO term: glycolipid transport
Species: Mus musculus
Database: Gene Ontology annotations
Description: The directed movement of glycolipids, compounds containing (usually) 1-4 linked monosaccharide residues joined by a glycosyl linkage to a lipid, into, out of or within a cell, or between cells, by means of some agent such as a transporter or pore.
Identifier: GO:0046836
Parent terms: is a lipid transport; is a carbohydrate derivative transport
Child terms with annotated genes: glycolipid translocation (1); ganglioside GM1 transport to membrane (1)
Aspect: biological process
Evidence codes: IEA electronic annotation; ISO sequence orthology; ISS sequence or structural similarity

Genes annotated directly (5):
- Cln3 (CLN3 lysosomal/endosomal transmembrane protein, battenin): involved in, ISS; IEA; ISO
- Plekha8 (pleckstrin homology domain containing A8): involved in, IEA
- Pltp (phospholipid transfer protein): involved in, IEA; ISO
- Gltp (glycolipid transfer protein): involved in, IEA
- Arf1 (ARF GTPase 1): involved in, IEA; ISO

Further genes annotated to more specific terms (2):
Psap, Rft1
